Organism: Homo sapiens
Source: Enrichr library PFOCR Pathways 2023
Set type: genes read from a pathway figure of a published paper
Resource: https://pfocr.wikipathways.org/

Genes (13):
ACOT3, IDH1, COX15, COX14, MST1, COX10, MRPL11, MRPL40, CYC1, ACOT1, COX5A, COX11, MDH1

Set: PMC6523352 F2
Study: PMC6523352
